microRNA set: GO0016601 rac protein signal transduction
Species: Mus musculus
Database: miEAA, miRWalk GO mature

microRNAs (10):
mmu-miR-124-3p, mmu-miR-149-5p, mmu-miR-190a-5p, mmu-miR-223-3p, mmu-miR-24-3p, mmu-miR-26a-5p, mmu-miR-324-3p, mmu-miR-541-5p, mmu-miR-7b-5p, mmu-miR-9-5p
